# SETD1A

Organism: Homo sapiens
Source: Harmonizome dataset Pathway Commons Protein-Protein Interactions
Set type: interacting protein
Association: protein-protein associations from low-throughput or high-throughput protein-protein interaction data
Measurement: association by data aggregation

SET domain containing 1A. The protein encoded by this gene is a component of a histone methyltransferase (HMT) complex that produces mono-, di-, and trimethylated histone H3 at Lys4. The protein contains SET domains, a RNA recognition motif domain and is a member of the class V-like SAM-binding methyltransferase superfamily. [provided by RefSeq, Jan 2015] (NCBI Entrez Gene Database, 9739)

Genes (99):
- EPB41L1 (erythrocyte membrane protein band 4.1 like 1)
- CWC27 (CWC27 spliceosome associated cyclophilin)
- SAP18 (Sin3A associated protein 18)
- PNN (pinin, desmosome associated protein)
- E2F1 (E2F transcription factor 1)
- TAF2 (TATA-box binding protein associated factor 2)
- AP3D1 (adaptor related protein complex 3 subunit delta 1)
- AP3S1 (adaptor related protein complex 3 subunit sigma 1)
- H3C15 (H3 clustered histone 15)
- UVSSA (UV stimulated scaffold protein A)
- RBBP4 (RB binding protein 4, chromatin remodeling factor)
- DDB1 (damage specific DNA binding protein 1)
- NUMA1 (nuclear mitotic apparatus protein 1)
- CADM1 (cell adhesion molecule 1)
- YWHAH (tyrosine 3-monooxygenase/tryptophan 5-monooxygenase activation protein eta)
- ATAD3A (ATPase family AAA domain containing 3A)
- AP3B1 (adaptor related protein complex 3 subunit beta 1)
- PRMT5 (protein arginine methyltransferase 5)
- SUDS3 (SIN3A corepressor complex component SDS3)
- UBC (ubiquitin C)
- NAF1 (nuclear assembly factor 1 ribonucleoprotein)
- PLA2G12A (phospholipase A2 group XIIA)
- SP1 (Sp1 transcription factor)
- RNPS1 (RNA binding protein with serine rich domain 1)
- HSPA12A (heat shock protein family A (Hsp70) member 12A)
- EPB41L2 (erythrocyte membrane protein band 4.1 like 2)
- RANBP9 (RAN binding protein 9)
- TET2 (tet methylcytosine dioxygenase 2)
- C1orf35 (chromosome 1 open reading frame 35)
- SMARCA1 (SNF2 related chromatin remodeling ATPase 1)
- DKC1 (dyskerin pseudouridine synthase 1)
- WDR77 (WD repeat domain 77)
- PRP4K (pre-mRNA processing factor kinase PRP4K)
- CSNK2A1 (casein kinase 2 alpha 1)
- EIF2B2 (eukaryotic translation initiation factor 2B subunit beta)
- PIP4K2B (phosphatidylinositol-5-phosphate 4-kinase type 2 beta)
- POLR2A (RNA polymerase II subunit A)
- AP3M1 (adaptor related protein complex 3 subunit mu 1)
- VANGL1 (VANGL planar cell polarity protein 1)
- GID8 (GID complex subunit 8 homolog)
- SNRPB (small nuclear ribonucleoprotein polypeptides B and B1)
- PIP4K2C (phosphatidylinositol-5-phosphate 4-kinase type 2 gamma)
- DYNLL1 (dynein light chain LC8-type 1)
- HDAC1 (histone deacetylase 1)
- RBBP5 (RB binding protein 5, histone lysine methyltransferase complex subunit)
- YWHAB (tyrosine 3-monooxygenase/tryptophan 5-monooxygenase activation protein beta)
- RNF2 (ring finger protein 2)
- SCML1 (Scm polycomb group protein like 1)
- LYAR (Ly1 antibody reactive)
- TET3 (tet methylcytosine dioxygenase 3)
- SRRM2 (serine/arginine repetitive matrix 2)
- YWHAQ (tyrosine 3-monooxygenase/tryptophan 5-monooxygenase activation protein theta)
- WDR26 (WD repeat domain 26)
- CXXC1 (CXXC finger protein 1)
- RUVBL1 (RuvB like AAA ATPase 1)
- HCFC1 (host cell factor C1)
- WDR82 (WD repeat domain 82)
- ZRANB2 (zinc finger RANBP2-type containing 2)
- CREBBP (CREB binding lysine acetyltransferase)
- KANK1 (KN motif and ankyrin repeat domains 1)
- KMT2D (lysine methyltransferase 2D)
- CSNK2A2 (casein kinase 2 alpha 2)
- DHX15 (DEAH-box helicase 15)
- RBFA (ribosome binding factor A)
- OGT (O-linked N-acetylglucosamine (GlcNAc) transferase)
- PHF8 (PHD finger protein 8)
- SCOC (short coiled-coil protein)
- CLNS1A (chloride nucleotide-sensitive channel 1A)
- CSNK2B (casein kinase 2 beta)
- YWHAG (tyrosine 3-monooxygenase/tryptophan 5-monooxygenase activation protein gamma)
- USF1 (upstream transcription factor 1)
- WDR5 (WD repeat domain 5)
- ENY2 (ENY2 transcription and export complex 2 subunit)
- MEN1 (menin 1)
- YWHAE (tyrosine 3-monooxygenase/tryptophan 5-monooxygenase activation protein epsilon)
- RBBP7 (RB binding protein 7, chromatin remodeling factor)
- EPB41L3 (erythrocyte membrane protein band 4.1 like 3)
- PIP4K2A (phosphatidylinositol-5-phosphate 4-kinase type 2 alpha)
- CWC22 (CWC22 spliceosome associated protein)
- KMT2C (lysine methyltransferase 2C)
- KAT8 (lysine acetyltransferase 8)
- SUMO2 (small ubiquitin like modifier 2)
- ASH2L (ASH2 like, histone lysine methyltransferase complex subunit)
- ZC3H18 (zinc finger CCCH-type containing 18)
- GPATCH8 (G-patch domain containing 8)
- ACIN1 (apoptotic chromatin condensation inducer 1)
- EIF2B4 (eukaryotic translation initiation factor 2B subunit delta)
- MYB (MYB proto-oncogene, transcription factor)
- RPS15 (ribosomal protein S15)
- KMT2A (lysine methyltransferase 2A)
- HDAC2 (histone deacetylase 2)
- EP300 (EP300 lysine acetyltransferase)
- MLLT3 (MLLT3 super elongation complex subunit)
- SRRM1 (serine and arginine repetitive matrix 1)
- DPY30 (dpy-30 histone methyltransferase complex regulatory subunit)
- SIN3A (SIN3 transcription regulator family member A)
- DCAF1 (DDB1 and CUL4 associated factor 1)
- LBP (lipopolysaccharide binding protein)
- TP53 (tumor protein p53)

Link: http://www.ncbi.nlm.nih.gov/gene/9739
